Organism: Homo sapiens
Source: Comparative Toxicogenomics Database

Marker or mechanism genes (4):
- TBX1 (T-box transcription factor 1): OMIM 217095
- NKX2-5 (NK2 homeobox 5): OMIM 217095
- GATA6 (GATA binding protein 6): OMIM 217095
- NKX2-6 (NK2 homeobox 6): OMIM 217095

Disease: CONOTRUNCAL HEART MALFORMATIONS
Identifier: OMIM:217095
